Curated Gene Ontology annotations of one organism
Evidence codes: ISS sequence or structural similarity

respiratory chain complex IV assembly (biological process, GO:0008535)
- MT-CO3 (Cytochrome c oxidase subunit 3): involved in, ISS

cytochrome-c oxidase activity (molecular function, GO:0004129)
- MT-CO3: enables, ISS

mitochondrial inner membrane (cellular component, GO:0005743)
- MT-CYB (Cytochrome b): located in, ISS
- MT-CO3: located in, ISS

respiratory chain complex IV (cellular component, GO:0045277)
- MT-CO3: part of, ISS

Organism: Nanger granti
